# miR-130a

Organism: Homo sapiens
Source: miRecords validated targets

Validated targets (1):
- TAC1 (tachykinin precursor 1): PMID 17855557
